K252c
Homo sapiens, Probes & Drugs

Targets (30):
- CAMK2D (calcium/calmodulin dependent protein kinase II delta): biochemical pActivity 6.74
- GLI2 (GLI family zinc finger 2): cellular pActivity 5.57
- PRKACB (protein kinase cAMP-activated catalytic subunit beta): biochemical pActivity 4.59
- CAMK2B (calcium/calmodulin dependent protein kinase II beta): biochemical pActivity 6.74
- CDK4 (cyclin dependent kinase 4): biochemical pActivity 6.08
- PRKACA (protein kinase cAMP-activated catalytic subunit alpha): biochemical pActivity 4.59
- PRKACG (protein kinase cAMP-activated catalytic subunit gamma): biochemical pActivity 4.59
- AMPC: biochemical pActivity 5.1
- MYLK (myosin light chain kinase): biochemical pActivity 5.55
- JAK3 (Janus kinase 3): cellular pActivity 7.21
- PRKD1 (protein kinase D1): biochemical pActivity 5.61
- PRKCI (protein kinase C iota): biochemical pActivity 5.61
- CAMK2A (calcium/calmodulin dependent protein kinase II alpha): biochemical pActivity 6.74
- PRKCG (protein kinase C gamma): biochemical pActivity 5.61
- PRKCA (protein kinase C alpha): biochemical pActivity 5.61
- PRKCB (protein kinase C beta): biochemical pActivity 5.61
- MAP3K9 (mitogen-activated protein kinase kinase kinase 9): biochemical pActivity 6.86
- PRKCD (protein kinase C delta): biochemical pActivity 5.61
- PRKCQ (protein kinase C theta): biochemical pActivity 5.61
- GLI1 (GLI family zinc finger 1): cellular pActivity 5.75
- MAP3K11 (mitogen-activated protein kinase kinase kinase 11): biochemical pActivity 7.31
- CTRB1 (chymotrypsinogen B1): biochemical pActivity 5.0
- PRKCZ (protein kinase C zeta): biochemical pActivity 5.61
- PRKG1 (protein kinase cGMP-dependent 1): biochemical pActivity 6.19
- CCND1 (cyclin D1): biochemical pActivity 6.08
- MDH2 (malate dehydrogenase 2): biochemical pActivity 5.1
- PRKCH (protein kinase C eta): biochemical pActivity 5.61
- CAMK2G (calcium/calmodulin dependent protein kinase II gamma): biochemical pActivity 6.74
- PRKD3 (protein kinase D3): biochemical pActivity 5.61
- PRKCE (protein kinase C epsilon): biochemical pActivity 5.61
